Organism: Canis lupus familiaris
Source: Gene Ontology annotations
Aspect: biological process
Evidence codes: IBA biological aspect of ancestor; IEA electronic annotation

Genes annotated directly (3):
- ACTN3 (actinin alpha 3): involved in, IEA
- DMD (dystrophin): involved in, IEA; IBA
- SCN5A (sodium voltage-gated channel alpha subunit 5): involved in, IEA

Further genes annotated to more specific terms (99):
CAV3 CALHM5 CAV1 GSK3A OXTR NOTCH1 DOCK4 ADRA2B KCNMA1 SCN10A TRDN CHRM3 OXT GPER1 ADRA2A HDAC4 CASQ1 TNNT2 MYL3 ADRB2 DSG2 SLC8A3 NMU BMP10 ADRA2C
SMAD7 PKP2 DSP DLG1 ADGRD1 TNNT1 CTNNA3 STRIT1 OXGR1 INS SMAD4 CHRM2 KCNQ1 GJA5 HSF4 MTPN SETD3 MYOCD SPHK1 CASQ2 TNFRSF1B STC1 CTTN LOC119880472 ADRA1A
ATP1B1 MEF2A AKAP6 HCN4 ADRB3 MYMK FBXO32 RNF207 ADRA1B RGS2 LMCD1 TACR1 EDN3 FKBP1A PLN MYLK2 CAMK2G SRI EDN1 DSC2 FOXO3 TNNI3K ATP2A2 SCN4A HRC
KBTBD13 RYR2 TACR2 GATA5 SRF FKBP1B ATP2B4 TNNC1 TNNT3 SLC9A1 ACE2 ASPH C12orf57 EHD3 EDN2 P2RX4 GRK2 LMNA DOCK5 TIFAB HAND2 NEUROG1 MYOG ATP1A2

GO term: regulation of muscle system process
Any process that modulates the frequency, rate or extent of a muscle system process, a multicellular organismal process carried out by any of the organs or tissues in a muscle system.
Identifier: GO:0090257
Parent terms: is a regulation of system process
Regulates: regulates muscle system process
Child terms with annotated genes: regulation of muscle contraction (79); regulation of muscle hypertrophy (20); regulation of muscle adaptation (26); regulation of relaxation of muscle (8)
